Therapeutic Target Database, clinical trial target

Drugs by highest clinical status
Phase 1/2: PBKR03; FBX-101

Function: Enzyme with very low activity responsible for the lysosomal catabolism of galactosylceramide, a major lipid in myelin, kidney and epithelial cells of small intestine and colon. Hydrolyzes the galactose ester bonds of galactosylceramide, galactosylsphingosine, lactosylceramide, and monogalactosyldiglyceride.
EC number: EC 3.2.1.46
Class: Glycosylase
Synonyms: Galactosylceramide betagalactosidase; Galactosylceramide beta-galactosidase; Galactosylceramidase; Galactocerebroside betagalactosidase; Galactocerebroside beta-galactosidase; GALCERase
Gene: GALC
Target: Galactocerebrosidase (GALC)
